Organism: Homo sapiens
Source: GenCC gene-disease validity submissions

Genes (1):
- SYNCRIP (synaptotagmin binding cytoplasmic RNA interacting protein): definitive (autosomal dominant, ClinGen) PMID:23020937 PMID:27479843; limited (autosomal dominant, G2P)

Disease: SYNCRIP-related neurodevelopmental disorder
Identifier: MONDO:0800456
